# PI-3K cascade:FGFR2

Organism: Homo sapiens
Source: Harmonizome dataset Reactome Pathways 2024
Set type: pathway
Association: protein-pathway associations from curated pathways
Measurement: association by literature curation

Genes (23):
FGF9, FGF1, FGF16, FGF7, FGF5, FGF6, GRB2, FGF2, PIK3R1, FGF4, FGF18, PIK3CA, FGF3, FGFR2, FGF22, FRS2, FGF10, PTPN11, FGF23, FGF8, FGF20, GAB1, FGF17

Link: https://reactome.org/PathwayBrowser/#/R-HSA-5654695
